galactose transmembrane transport
Escherichia coli K-12, Gene Ontology annotations

The process in which galactose is transported across a lipid bilayer, from one side of a membrane to the other. D-galactose is widely distributed in combined form in plants, animals and microorganisms as a constituent of oligo- and polysaccharides; it also occurs in galactolipids and as its glucoside in lactose and melibiose.

Identifier: GO:0015757
Parent terms: is a hexose transmembrane transport
Aspect: biological process
Evidence codes: IBA biological aspect of ancestor; IDA direct assay; IMP mutant phenotype; NAS non-traceable author statement

Genes annotated directly (7):
- ompL (putative outer membrane porin L): acts upstream of or within, IDA PMID:11080145
- ytfQ (galactofuranose ABC transporter periplasmic binding protein): acts upstream of or within, IDA PMID:19744923 | involved in, IBA
- fucP (L-fucose:H(+) symporter): acts upstream of or within, IDA PMID:2829831
- mglC (D-galactose/methyl-galactoside ABC transporter membrane subunit): acts upstream of or within, IMP PMID:4359648 | involved in, NAS PMID:6294056
- mglB (D-galactose/methyl-galactoside ABC transporter periplasmic binding protein): acts upstream of or within, IMP PMID:4359648 | involved in, NAS PMID:6294056
- galP (galactose:H(+) symporter): acts upstream of or within, IDA PMID:10830123
- mglA (D-galactose/methyl-galactoside ABC transporter ATP binding subunit): acts upstream of or within, IMP PMID:4359648 | involved in, NAS PMID:6294056

Complexes and other annotated entities (1):
- Beta-methyl-D-galactoside/galactose ABC transporter complex: involved in, NAS PMID:6294056
